TSEN54 (Homo sapiens): relations recorded in MSigDB transcription factor motif sets

TSEN54 has its expression controlled by ETS2; GTF2A1; GTF2A2; HNF1A; LEF1; MAZ; MYOD1; NRF1; PAX2; PAX5; REL; RELA; REPIN1; SMAD4; SP1; SP3; SPZ1; STAT4; STAT6; TCF3; TFAP4; VDR.